Organism: Mus musculus
Source: Alliance of Genome Resources disease annotations
Evidence codes: IEA electronic annotation

Associated genes (2):
- Lta (lymphotoxin A): implicated via orthology, IEA based on LTA (Hsa)
- Tnf (tumor necrosis factor): implicated via orthology, IEA based on TNF (Hsa)

Disease: mucocutaneous leishmaniasis
A leishmaniasis that involves a chronic inflammatory process involving the nasal, pharyngeal, and laryngeal mucosa, which can lead to extensive tissue destruction, caused by protozoan parasites belonging to the genus Leishmania. The infection is characterized by granulomatous lesion which can destroy upper respiratory tract mucosa.
Identifier: DOID:9155
Synonyms: cutaneous leishmaniasis, American; Mucocutaneous Leishmaniases; mucocutaneous leishmaniasis, American; New World cutaneous leishmaniasis
Parent terms: is a cutaneous leishmaniasis; is a upper respiratory tract disease
